Organism: Homo sapiens
Source: Enrichr library PFOCR Pathways 2023
Set type: genes read from a pathway figure of a published paper
Resource: https://pfocr.wikipathways.org/

Genes (62):
FYN, CTNNB1, SMAD3, PLK3, ITSN1, IRF2BP1, CDC42, DST, CREB5, FKBP5, FBXL17, MAK, NOS1, ARVCF, STAT1, CCND1, ERBB2, GDNF, ADAM19, MAPK11, PLAT, NR3C1, CSNK2A2, SNAI2, MAPK12,
LYN, PAK4, CLTA, NRG1, IRF2, PTPRA, ERBIN, IRF2BP2, RAN, HPGD, CSNK2A1, ATF2, JDP2, CTNND2, MAPK1, PXN, FGF21, MAPK3, POLE, ITGB5, AK4, ERBB3, PRKCD, HDAC2, ATM,
PRKCE, SUFU, SMAD4, CCL11, NOTCH1, ROCK1, TWIST1, ARHGAP24, KCNB1, ERBB4, SRC, VRK1

Set: PMC7017144 F10
Study: PMC7017144
